negative regulation of anterograde synaptic vesicle transport
Rattus norvegicus, Gene Ontology annotations

Any process that stops, prevents or reduces the frequency, rate or extent of anterograde synaptic vesicle transport.

Identifier: GO:1903743
Synonyms: down regulation of anterograde synaptic vesicle transport; down-regulation of anterograde synaptic vesicle transport; downregulation of anterograde synaptic vesicle transport
Parent terms: is a negative regulation of vesicle transport along microtubule; is a negative regulation of synaptic vesicle transport; is a regulation of anterograde synaptic vesicle transport
Regulates: negatively regulates anterograde synaptic vesicle transport
Aspect: biological process
Evidence codes: IMP mutant phenotype

Genes annotated directly (1):
- Cnih2 (cornichon family AMPA receptor auxiliary protein 2): involved in, IMP (occurs in AVA) PMID:24094107
